GO term: negative regulation of supramolecular fiber organization
Species: Rattus norvegicus
Database: Gene Ontology annotations
Description: Any process that stops, prevents or reduces the frequency, rate or extent of fibril organization.
Identifier: GO:1902904
Parent terms: is a negative regulation of cellular component organization; is a regulation of supramolecular fiber organization
Regulates: negatively regulates supramolecular fiber organization
Child terms with annotated genes: negative regulation of microtubule depolymerization (36); negative regulation of actin filament depolymerization (35); negative regulation of actin filament polymerization (50); negative regulation of microtubule polymerization (20); negative regulation of actin filament bundle assembly (40); negative regulation of actin nucleation (9); negative regulation of sarcomere organization (3); negative regulation of cardiac myofibril assembly (1); negative regulation of amyloid fibril formation (12)
Aspect: biological process
Evidence codes: ISO sequence orthology

Genes annotated directly (1):
- Hspa8 (heat shock protein family A (Hsp70) member 8): involved in, ISO

Further genes annotated to more specific terms (169):
Prkcd, 4933400A11Rik, Pfn1, Bbs4, Arpin, Arhgef18, Tpm1, Svil, Clu, Cav3, Twf1, F11r, Lmod2, Myoc, Shank3, Camsap1, Add3, Twf2, Coro1b, Mir138-1, Scin, Tjp1, Pfdn4, Coro1a, Capg,
Tubb6, Myadm, Stmn1, Lmod3, Rab40b, Slit2, Apc, Map2, Pik3r1, Mir31, Camsap2, Clip2, Cyrib, Wasf2, Dbn1, Capzb, Clasp1, Mid1, Capza3, Shank1, Eml2, Ppp1r9a, Ckap2l, Mir21, Tubb3,
Coro2b, Eps8, Kank3, Ccdc88c, Arhgap28, Hspg2, Arfgef1, Gas2l2, Inpp5k, Mfn2, Map1a, Map1b, Tacstd2, Prkn, Bmerb1, Swap70, Tmsb15b2, Ckap2, Ldlr, Fgf13, Tubb4b, Fhod3, Plekhh2, Mir20a, Tmeff2,
Tubb4a, Ssh2, Cdh5, Hdac6, Snca, Ttbk2, Cgnl1, Oaz3, Cryab, Hdgfl3, Sgk1, Pfdn1, Lima1, Stmn2, Clasp2, Map6d1, Vil1, Mkks, Mid1ip1, Inpp5j, Arhgef2, Add1, Pfdn5, Capn1, Cfl1,
Ppfia1, Nav3, Tubb5, Tmod1, Was, Vill, Tmsb4x, Spef1, Pik3ca, Map3k1, Dlc1, Mir138-2, Shroom2, Capza2, Katnb1, Clip3, Bbof1, Arap1, Taok1, Fkbp4, Ssh3, Tlr2, Pak2, Rhpn2, Arhgap6,
Rdx, Tbcd, Apoe, Pfn2, Kank2, Rhpn1, Avil, Dyrk1a, Phldb2, Cib1, Lmod1, Pfdn2, Kank4, Gsn, Diaph3, Dnai3, Tmod3, Ctnna2, Specc1l, S1pr1, Gmfg, Kank1, Gmfb, Ssh1, Smad4,
Tpx2, Capza1, Arhgef7, Pick1, Gas2l1, Wdr47, Eml4, Flii, Hip1r, Tmod4, Mapre1, Tmod2, Pecam1, Pfdn6, Frmd7, Trim54, Atxn7, Trem2, Add2
